Set: protein glycosylation (GO:0006486)
Species: Drosophila melanogaster
Database: FlyEnrichr library GO Biological Process 2018
Set type: genes annotated to a Gene Ontology biological process

Genes (51):
CG8668 meigo Mpi Arf6 Mgat1 GCS1 beta3GalTII CG31139 FucT6 FucTA brn CG30037 CG8673 CG2975 CG34452 Alg12 sff CG34451 CG9536 Pgant9 fng GalT1 Dpm1 wol Tnks
rumi CG34056 Parp1 CG30036 CG8708 shams Pmm2 O-fut1 Alg10 Mgat2 C1GalTA Alg1 Oga Dad1 crc OstDelta CG11357 CG33774 xit gny Alg7 CG3038 CG3792 Eogt sxc
Arf4
